Organism: Xenopus tropicalis
Source: Alliance of Genome Resources disease annotations
Evidence codes: IEA electronic annotation

Associated genes (2):
- vps13a (vacuolar protein sorting 13 homolog A): implicated via orthology, IEA based on VPS13 (Sce), VPS13A (Hsa), Vps13 (Dme), Vps13a (Mmu)
- vps13c (vacuolar protein sorting 13 homolog C): implicated via orthology, IEA based on VPS13 (Sce), Vps13 (Dme)

Disease: choreaacanthocytosis
A neuroacanthocytosis characterized by progressive neurodegeneration and red cell acanthocytosis, with onset in the third to fifth decade of life and has material basis in homozygous or compound heterozygous mutation in the VPS13A gene, which encodes chorein, on chromosome 9q21.
Identifier: DOID:0050766
Synonyms: CHAC; chorea acanthocytosis; chorea acanthocytosis syndrome; choreo-acanthocytosis; choreoacanthocytosis; Levine-Critchley syndrome
Parent terms: is a autosomal recessive disease; is a neuroacanthocytosis
